# negative regulation of intracellular signal transduction

Organism: Macaca mulatta
Source: Gene Ontology annotations
Aspect: biological process
Further genes annotated only to more specific terms: 546
Evidence codes: IEA electronic annotation

Any process that stops, prevents or reduces the frequency, rate or extent of intracellular signal transduction.

Genes annotated directly: involved in, IEA (10):
- CTNND1 (catenin delta 1)
- FLCN (folliculin)
- HACD3 (3-hydroxyacyl-CoA dehydratase 3)
- ITCH (itchy E3 ubiquitin protein ligase)
- RNF167 (ring finger protein 167)
- SPRED1 (sprouty related EVH1 domain containing 1)
- SPRED2 (sprouty related EVH1 domain containing 2)
- SPRED3 (sprouty related EVH1 domain containing 3)
- WFS1 (wolframin ER transmembrane glycoprotein)
- ZNRF4 (zinc and ring finger 4)

Identifier: GO:1902532
Synonyms: down regulation of intracellular signal transduction; down regulation of intracellular signaling chain; down-regulation of intracellular signal transduction; down-regulation of intracellular signaling chain; downregulation of intracellular signal transduction; downregulation of intracellular signaling chain
Parent terms: is a negative regulation of signal transduction; is a regulation of intracellular signal transduction
Regulates: negatively regulates intracellular signal transduction
Child terms with annotated genes: negative regulation of TOR signaling (63); negative regulation of intracellular steroid hormone receptor signaling pathway (30); negative regulation of hippo signaling (24); negative regulation of peroxisome proliferator activated receptor signaling pathway (2); negative regulation of cytoplasmic pattern recognition receptor signaling pathway (57); negative regulation of canonical NF-kappaB signal transduction (69); negative regulation of MAPK cascade (94); negative regulation of retinoic acid receptor signaling pathway (4); negative regulation of calcium-mediated signaling (18); negative regulation of small GTPase mediated signal transduction (50); negative regulation of phosphatidylinositol 3-kinase/protein kinase B signal transduction (36); negative regulation of SMAD protein signal transduction (18); negative regulation of stress-activated protein kinase signaling cascade (6); negative regulation of vitamin D receptor signaling pathway (2); negative regulation of protein kinase C signaling (1); negative regulation of nitric oxide-cGMP mediated signal transduction (1); negative regulation of cAMP/PKA signal transduction (27); negative regulation of phospholipase C/protein kinase C signal transduction (3); negative regulation of endoplasmic reticulum unfolded protein response (13); negative regulation of non-canonical NF-kappaB signal transduction (29); negative regulation of signal transduction by p53 class mediator (30); negative regulation of cell cycle checkpoint (5); negative regulation of hypoxia-inducible factor-1alpha signaling pathway (1); negative regulation of SREBP signaling pathway (2); negative regulation of intrinsic apoptotic signaling pathway (69)
